# protein-DNA complex disassembly (GO:0032986)

Organism: Mus musculus
Source: miEAA, GO Annotations indirect mature

microRNAs (9):
mmu-let-7c-5p mmu-miR-122-5p mmu-miR-3087-3p mmu-miR-3470b mmu-miR-449a-5p mmu-miR-451a mmu-miR-484 mmu-miR-5123 mmu-miR-709
